Structure: sacral dorsal root ganglion
Species: Mus musculus
Database: Alliance of Genome Resources curated wild-type expression
Identifier: EMAPA:36679
Parent terms: is a dorsal root ganglion
Aspect: anatomical structure

Genes expressed here (1):
- Clcn3 (chloride channel, voltage-sensitive 3): (TS22, RNA in situ) PMID:7665160
